MCM10
Homo sapiens, miEAA, miRTarBase mature

microRNAs (21):
- hsa-miR-148b-3p
- hsa-miR-185-5p
- hsa-miR-192-5p
- hsa-miR-193b-3p
- hsa-miR-215-5p
- hsa-miR-24-3p
- hsa-miR-296-3p
- hsa-miR-3120-5p
- hsa-miR-34a-5p
- hsa-miR-3613-3p
- hsa-miR-3664-5p
- hsa-miR-371a-5p
- hsa-miR-371b-5p
- hsa-miR-372-5p
- hsa-miR-373-5p
- hsa-miR-4432
- hsa-miR-4522
- hsa-miR-615-3p
- hsa-miR-616-5p
- hsa-miR-6510-3p
- hsa-miR-6888-3p
